Organism: Homo sapiens
Source: Harmonizome dataset CCLE Cell Line Gene CNV Profiles
Set type: cell line
Association: gene-cell line associations by copy number variation of gene across cell lines
Measurement: copy number variation by microarray

High copy number (622):
ARSD, RIN2, NAA20, ENTPD6, PYGB, CRNKL1, MLLT10P1, FRG1BP, NCOR1P1, VSX1, GGTLC1, CST7, LOC284798, ACSS1, APMAP, SYNDIG1, FLJ33581, CST2, NANP, ABHD12, CST1, NKX2-4, FAM182B, MIR663A, MIR663AHG,
CST5, ZNF337, XRN2, MAPRE1, NINL, NKX2-2, INSM1, RALGAPA2, BPIFA2, MROH8, BPIFB2, BPIFB6, BPIFB3, BPIFB4, CST9L, PAX1, CST4, CST9, CST3, CSTL1, CST13P, CST11, LINC01432, NAPB, GZF1,
NXT1, LINC00656, DNMT3B, BPIFA3, BPIFA1, BPIFA4P, CFAP61, SRC, LOC339568, THBD, SSTR4, BPIFB1, MAFB, CD93, SACK1D, PPP1R16B, CST8, DHX35, LOC284788, FOXA2, LINC00261, COMMD7, LOC149950, C20orf203, ACTR5,
SLC32A1, WFDC8, LOC100287792, SUN5, EPPIN-WFDC6, EPPIN, SPINT3, WFDC6, RPN2, MANBAL, GHRH, LINC00489, TSPYL3, PLAGL2, POFUT1, BLCAP, NNAT, ZSWIM1, NEURL2, SPATA25, WFDC10A, WFDC9, WFDC11, WFDC3, DNTTIP1,
UBE2C, ZSWIM3, TNNC2, CTSA, PLTP, WFDC13, WFDC10B, PCIF1, ACOT8, SNX21, CDK5RAP1, AAR2, SNTA1, KIF3B, WFDC2, ZNF341, C20orf144, E2F1, ACTL10, NECAB3, CBFA2T2, MIR4755, ARHGAP40, EIF2S2, VSTM2L,
ADIG, GINS1, EPB41L1, NORAD, RALY, TTI1, KIAA1755, BPI, RPRD1B, SLC35H1, CDH22, CTNNBL1, LBP, CHMP4B, ASXL1, ZNF663P, MKRN7P, OCSTAMP, ZNF334, ELMO2, NOL4L, TGM2, SCAND1, MMP9, CD40,
SYS1-DBNDD2, DBNDD2, TP53TG5, SYS1, HCK, TM9SF4, PIGT, CCM2L, ROMO1, SPINT4, SLC13A3, SLC2A10, TP53RK, CNBD2, EMILIN3, LPIN3, PLCG1, IGLL3P, DLGAP4, MATN4, RBPJL, SDC4, DEFB115, DEFB116, ZNF335,
SPAG4, CPNE1, RBM12, SNORA71C, SNORA71A, SNORA71B, SNORA71D, SNORA71E, SNHG11, SNHG17, SNORA60, XKR7, PXMP4, FER1L4, OSER1-DT, OSER1, JPH2, TOP1, ERGIC3, R3HDML, PDRG1, NFS1, CRYBB2P1, RBM39, STK4-DT,
TOMM34, YWHAB, PABPC1L, SLC12A5, DEFB122, DEFB121, DEFB123, CHD6, DEFB124, LINC00028, REM1, RALGAPB, SACK1C, EIF6, MMP24, DEFB118, DEFB119, RIMS4, KCNK15, CCN5, SLPI, ADA, PKIG, MIR3646, GDAP1L1,
FITM2, LINC01260, TTPAL, TTLL9, SERINC3, HNF4A, MAP1LC3A, MIR644A, DYNLRB1, GDF5, UQCC1, CEP250, L3MBTL1, SGK2, IFT52, WFDC5, KCNS1, STK4, DUSP15, PROCR, EDEM2, GTSF1L, MYBL2, HMGB3P1, SRSF6,
TP53INP2, FOXS1, MYLK2, MCTS2, HM13-AS1, MIR548O2, HM13, NCOA5, WFDC12, PI3, SEMG2, SEMG1, ACSS2, MYH7B, MIR499B, MIR499A, GSS, MIR3193, ID1, TPX2, NCOA6, C20orf173, LOC100134868, PHF20, PIGU,
LRP5L, MIR3616, BCL2L1, COX4I2, ASIP, SEPTIN14P20, LILRB5, ZHX3, GGT7, LILRB2, FAM182A, TRPC4AP, ITCH, TOX2, AHCY, LOC400927, ZNF501, ZNF502, KIF15, KIAA1143, MIR4752, MIR564, TMEM42, ZDHHC3, TGM4,
CXCR6, LARS2-AS1, LIMD1-AS1, LIMD1, LARS2, NTSR1, LINC00029, LINC01056, TOPAZ1, SLC6A20, CCR9, KCTD6, ACOX2, EXOSC7, CLEC3B, CDCP1, LINC00659, HELZ2, MRGBP, OGFR, PCMTD2, DPH3P1, TCFL5, COL9A3, DIDO1,
BHLHE23, GID8, SLC17A9, PDHB, TMEM158, RPP14, ZNF660, ZNF197, ZNF35, FYCO1, SACM1L, HAR1B, HAR1A, PPDPF, MIR124-3, SOX18, C20orf204, RGS19, LKAAEAR1, NPBWR2, ZNF512B, UCKL1-AS1, SAMD10, PRPF6, FNDC11,
SRMS, PTK6, MIR138-1, EEF1A2, TCEA2, LZTFL1, MIR4326, ARFGAP1, FAM107A, MYT1, FLJ16779, YTHDF1, CHRNA4, PXK, LOC63930, MIR3196, NKAIN4, BIRC7, GMEB2, ABHD5, LOC100131496, ABHD16B, TPD52L2, UCKL1, MIR647,
MIR1914, MIR941-3, MIR941-4, MIR941-2, MIR941-1, TCAIM, ZNF445, DNAJC5, ZGPAT, FAM3D, PSMA7, COL20A1, SLCO4A1, SLCO4A1-AS1, SS18L1, LSM14B, MTG2, ZKSCAN7, SNRK, MIR133A2, MIR1-1HG, CRMA, MIR1-1, MIR1257, OR4F4,
KCNQ2, LINC00494, HRH3, ARFRP1, TNFRSF6B, KIR2DL1, STMN3, RTEL1-TNFRSF6B, RTEL1, SNRK-AS1, ANO10, CSE1L, LIME1, SLC2A4RG, SNORD12C, SNORD12, ZFAS1, SNORD12B, DDX27, ZNFX1, STAU1, MIR4758, CFAP20DC, CTNND2, NOTCH1,
ZMYND8, SEC22C, EYA2, XCR1, POMGNT2, VIPR1, SS18L2, CCR1, GASK1A, LILRA6, RBBP8NL, RPS21, CABLES2, NCOA3, ZBTB46, PREX1, KDELR1, SYNGR4, OSBPL2, LYZL4, RTP3, CCR2, CCR5, CCR3, GATA5,
BCAS4, ADNP, DPM1, KCNG1, MOCS3, ADRM1, LAMA5, TAF4, HIGD1A, CYP8B1, KRABD1, ZNF662, ACKR2, NKTR, NTN5, DBP, CA11, RPL18, SPHK2, SPACA4, SACK1E, LTF, CCRL2, FUT2BP, BCAT2,
KCNB1, EMP3, PLA2G4C, CABP5, TMEM143, ODAD1, ZNF114, C19orf73, LIN7B, CARD8-AS1, LIG1, NUCB1, CCK, CYTH2, LMTK3, ALS2CL, TMIE, LRRC2, CRIPTO, PRSS50, LOC100132146, UBE2V1, PEDS1-UBE2V1, PEDS1, ZBTB47,
CCDC13-AS1, CCDC13, KLHL40, ARFGEF2, HHATL, CGB8, CGB5, CGB7, SNAR-G2, CGB1, SNAR-G1, CGB2, NTF4, SNAR-C4, SNAR-C3, SNAR-A12, SNAR-C5, SNAR-A2, SNAR-C1, SNAR-A13, SNAR-A1, SNAR-C2, FTL, BAX, PTGIS,
DHDH, SULF2, EIF1B, SULT2A1, TPRX1, CRX, MIR645, MIR646HG, KCNJ14, GRWD1, GRIN2D, RASIP1, MAMSTR, OPRL1, HSD17B14, IZUMO1, FUT1, FUT2, EDN3, ELSPBP1, FGF21, KIR2DS4, HRC, PPFIA3, TRPM4,
CARD8, SPATA2, MIR4787, CDH26, TRERNA1, SNRNP70, RNF114, LOC100506384, MIR4533, CGB3, LHB, RUVBL2, KCNA7, EHD2, GYS1, BSPH1, PARD6B, MIR3190, MIR3191, SELENOW, RIPOR3, MEIS3, ENTPD3, DHX34, ENTPD3-AS1,
PLEKHA4, RPL14, PPP1R15A, ZNF620, ZNF619, ZNF621, ZNF831, CEBPB, SLC9A8, PPP1R3D, FAM217B, PHACTR3, MOBP, C3orf18, HEMK1, SYCP2, MAPKAPK3, CISH, NELFCD, PRELID3B, SLMO2-ATP5E, TUBB1, CTSZ, ATP5F1E, KIR3DL2,
PTPN1, C5AR1, C5AR2, SNAI1, MIR4324, TRAK1, CYB561D2, TMEM115, ZMYND10, NPRL2, BBC3, INAFM1, CCDC9, APRG1, BICRA, LINC01270, EIF1B-AS1, MORC4, ATP9A, B4GALT5, SALL4, TULP2

Low copy number (390):
FLCN, CASQ2, SEC24D, REST, DNAJB4, FUBP1, ZMAT4, BTBD1, GIPC2, NEXN, TTLL12, ZZZ3, USP33, CCN6, TUBE1, FAM229B, RFPL4B, ATXN7L3B, LOC100507377, GLIPR1L1, CAPS2, GPR6, AMD1, RPF2, GTF3C6,
DDO, SLC22A16, SLC60A2, SEC63, TRAF3IP2, TRAF3IP2-AS1, CDC40, CEP57L1, SESN1, GLIPR1L2, GLIPR1, KRR1, LINC01098, ZBTB24, CD164, MICAL1, PPIL6, SMPD2, REV3L, TNFRSF10C, OSTM1, NR2E1, SNX3, NMNAT3, CDK19,
GSTM2P1, PIK3R1, BPIFC, UBE2D3, LAMA4, SLC16A10, LINC00222, PHLDA1, NAP1L1, MIPEPP3, ARMC2, CCDC162P, AK9, METTL24, KCNC2, MYOM2, EYA1, SELENOO, TRABD, MIGA1, PLBD1, UGT2A2, UGT2A1, HUNK, HS3ST5,
WASF1, COL10A1, KPNA5, GPRC6A, FAM162B, ZUP1, RSPH4A, NT5DC1, CALHM6, CALHM5, TSPYL4, RWDD1, FIG4, AFG1L, FOXO3, LPAR1, MROCKI, MARCKS, HDAC2, TSPYL1, TPI1P3, CALHM4, FRK, FAM110B, MIR486-1,
NKX6-3, GINS4, GOLGA7, FYN, TRAPPC3L, LINC00290, C1orf115, LINC00965, SFRP1, DLGAP2, NBPF6, LOC100130964, USP17L4, USP17L1, FIRRE, DSE, PLPP5, LSM1, BAG4, STAR, DDHD2, LETM2, EIF4EBP1, ASH2L, ADRB3,
GOT1L1, ZNF703, LOC728024, PLPBP, ERLIN2, IDO1, TCIM, ADAM18, KCNU1, ADAM2, TM2D2, HTRA4, ADAM32, RNF122, DUSP26, BRF2, ADGRA2, LINC00707, ZNF705G, ATG10, NSD3, RAB11FIP1, PKD1P1, PLEKHA2, PPP2CB,
UCK2, UBXN8, GSR, RBPMS-AS1, TTI2, MAK16, TEX15, FAM66B, LOC220729, MIR3148, SARAF, TACC1, LINC00589, MBOAT4, XPO7, NPM2, FGF17, DOK2, SFTPC, POLR3D, LGI3, MIR320A, REEP4, PHYHIP, PIWIL2,
C8orf58, SORBS3, PDLIM2, BIN3-IT1, LEPROTL1, LOC286059, USP17L3, USP17L8, GFRA2, FFAR3, LINC02880, NRG1-IT3, RBPMS, SMIM18, MIR4287, ESCO2, PBK, GPAT4, INTS9, DUSP4, EXTL3, MIR4288, PURG, PEX14, MIR3622A,
MIR3622B, CLU, ELP3, LINC03042, LINC02209, DCTN6, HR, NUDT18, DMTN, RHOBTB2, TNFRSF10B, LOC254896, PNOC, FZD3, CCDC25, PNMA2, CHRNA2, TRIM35, FBXO16, LOC257396, MOCS2, CNOT7, FGF20, ZDHHC2, ADAMDEC1,
ZNF395, EGR3, SCML4, FHIP2B, BMP1, MIR548I3, PPP1R3B, MIR4660, ERI1, FGL1, SLC35G5, NKX3-1, STC1, TDH, UBE2Q2P2, LINC00208, POFUT3, UNC5D, WRN, KIF13B, NKX2-6, EPHX2, MIR383, GTF2E2, NAT2,
SLC7A5, NEFL, NEFM, VPS37A, MIR124-1HG, MIR124-1, MIR597, ADAM7, PPP3CC, CLDN23, DEFB135, HMBOX1, NEIL2, GNRH1, LZTS1, ATP6V1B2, INTS10, LPL, LZTS1-AS1, MIR598, PTK2B, MIR1322, SCARA3, ADRA1A, LOC100128993,
C8orf48, SH2D4A, NAT1, PCM1, PDGFRL, NUGGC, FGFR1, NOMO3, ENTPD4, SLC39A14, ADAM9, LOC286114, FAM167A-AS1, MIR3926-1, MIR3926-2, LONRF1, DEFB136, KCTD9, CDCA2, SLC18A1, PPP2R2A, SOX7, CSMD1, R3HCC1, TNFRSF10A,
TNFRSF10A-DT, ASAH1, TENM4, DPYSL2, LOC100507156, FAM86B3P, EBF2, GATA4, DOCK5, DEFA5, BNIP3L, C8orf74, MTMR9, CHMP7, TNFRSF10D, PRAG1, PEBP4, OR4F21, BIN3, MFHAS1, CTSB, TNKS, DEFA3, MIR4659B, MIR4659A,
FAM66E, LOC100287015, CIMAP1B, ANK1, MSR1, SGSM3, LOC157273, CCAR2, GS1-24F4.2, AGPAT5, DEFA4, CAMK1D, DEFB1, PRSS55, IDO2, LOC100499194, MIR4782, ACTR3, PINX1, SLC35F5, LINC01191, RABL2A, BLK, DEFA6, MTUS1,
LANCL2, PRAMEF11, LOXL2, TRMT9B, TENM3, IKZF1, XKR5, SLC7A2, FDFT1, SCARA5, STMN4, KBTBD11, ADAM28, DDX11L2, CLN8, MIR596, CCSER1, FAM138B, XKR6, ZFP14, TBC1D5, LINC02860, LOC286083, TDRP, DEFA10P,
KIF26B, WASH2P, RP1L1, LOC649330, HNRNPCL1, CSGALNACT1, ANGPT2, SCAPER, MTMR7, PRAMEF1, PRAMEF2, DEFT1P, DEFT1P2, DEFA1, DEFA1B

Gene list: SW1417
